Set: Human adenovirus Chiba_E086/2012 CR1-b (gene: E3)
Species: Homo sapiens
Database: Enrichr library Virus-Host PPI P-HIPSTer 2020
Set type: human proteins that interact, or are predicted to interact, with a virus or viral protein
Resource: http://phipster.org/

Genes (34):
- ARHGEF4 (Rho guanine nucleotide exchange factor 4)
- ATM (ATM serine/threonine kinase)
- B2M (beta-2-microglobulin)
- BAG3 (BAG cochaperone 3)
- BRCA1 (BRCA1 DNA repair associated)
- CD8A (CD8 subunit alpha)
- CTNNB1 (catenin beta 1)
- ECT2 (epithelial cell transforming 2)
- EGFR (epidermal growth factor receptor)
- ESR1 (estrogen receptor 1)
- EZR (ezrin)
- FN1 (fibronectin 1)
- GRB2 (growth factor receptor bound protein 2)
- KIR3DS1 (killer cell immunoglobulin like receptor, three Ig domains and short cytoplasmic tail 1)
- LIG4 (DNA ligase 4)
- LILRB1 (leukocyte immunoglobulin like receptor B1)
- LILRB2 (leukocyte immunoglobulin like receptor B2)
- PARP1 (poly(ADP-ribose) polymerase 1)
- PAXIP1 (PAX interacting protein 1)
- PFAS (phosphoribosylformylglycinamidine synthase)
- SFN (stratifin)
- SRC (SRC proto-oncogene, non-receptor tyrosine kinase)
- SRPK2 (SRSF protein kinase 2)
- STAT1 (signal transducer and activator of transcription 1)
- STAT3 (signal transducer and activator of transcription 3)
- UBC (ubiquitin C)
- UBD (ubiquitin like modifier D)
- VCAM1 (vascular cell adhesion molecule 1)
- YWHAB (tyrosine 3-monooxygenase/tryptophan 5-monooxygenase activation protein beta)
- YWHAE (tyrosine 3-monooxygenase/tryptophan 5-monooxygenase activation protein epsilon)
- YWHAG (tyrosine 3-monooxygenase/tryptophan 5-monooxygenase activation protein gamma)
- YWHAH (tyrosine 3-monooxygenase/tryptophan 5-monooxygenase activation protein eta)
- YWHAQ (tyrosine 3-monooxygenase/tryptophan 5-monooxygenase activation protein theta)
- YWHAZ (tyrosine 3-monooxygenase/tryptophan 5-monooxygenase activation protein zeta)
